# 3-aminobenzamide

Organism: Homo sapiens
Source: DSigDB
Evidence: ChEMBL activity

Targets (2):
- CYP2C9 (cytochrome P450 family 2 subfamily C member 9): AC50 12589.2 nM; Potency 12589.3 nM
- HSD17B10 (hydroxysteroid 17-beta dehydrogenase 10): Potency 31622.8 nM
